# Placenta disorder

Organism: Homo sapiens
Source: Enrichr library Rare Diseases AutoRIF ARCHS4 Predictions
Set type: genes associated with a disease
Resource: https://amp.pharm.mssm.edu/geneshot/

Genes (200):
NFKBIE, CD14, FOLR2, ENG, ARAP1, MGAT1, CCRL2, STX11, IL1RN, SQOR, TNFRSF14, NFKB2, RNASE1, LAMP1, HELZ2, LGMN, USP12, PLEKHO2, PLAUR, ATP13A3, CTSB, GBP2, DHX58, C1QC, TYMP,
FOSL2, CH507-9B2.1, SPSB1, SOCS1, PILRA, NR1H3, SIRPA, TLR2, CTSS, PTPN1, CTSD, TYROBP, NINJ1, CTSL, CTSZ, IL13RA1, EHD1, FLVCR2, FCER1G, CXCL16, SIGLEC1, MYO9B, GRN, ITGAX, ELF4,
CD4, TRIM25, SLAMF7, PLEKHO1, RAPGEF1, TPP1, FPR3, TRIP10, RAB7B, PLA2G7, C1QA, CLEC5A, GAA, SBNO2, VSIG4, TMBIM1, SLC15A3, CHMP4B, MAPKAPK2, PFKFB3, LILRB1, MSC, ACP5, AP5B1, CYP27A1,
TOM1, BCL3, GRAMD1A, IL27, LHFPL2, CMKLR1, STAB1, CD40, PPP1R18, TMEM51, LACTB, TNIP1, SERPINB2, PLEKHM2, PIK3AP1, HCK, IRAK2, IFNGR2, TMEM127, CYBB, CSF1R, SRC, CD68, OASL, DRAM1,
MMP19, MMP9, LITAF, IER3, FTL, NUCB1, CXCL3, C5AR1, MAP2K3, C3AR1, HEXB, CCL3L3, ACP2, GPR132, SLC2A6, PSAP, OGFR, KMO, CTSA, LILRB4, IL10RA, GNS, AMPD3, ADGRE2, CCR5,
OSCAR, SNX9, CCR1, FUCA1, CAPG, ABCD1, NPL, SOCS3, IL10, TRAF1, SPI1, LYN, RELB, ICAM1, MAN2B1, SLC43A2, STK40, CASP5, TNF, NIPAL4, ARHGEF11, EMILIN2, PIM3, ACSL1, METRNL,
AQP9, CD274, SIGLEC9, IGF2R, SOD2, LILRB2, GPR84, IFI30, SPHK1, ACOD1, CXCL8, NPC2, VASP, PLXND1, CD163, CCL2, LGALS9, NFKB1, LILRB5, LILRB3, MOB3C, TNFRSF1B, C2, IRF5, CREG1,
IL1B, TCIRG1, LAPTM5, RAB20, CEBPB, NCF2, GM2A, ARHGAP31, INSIG1, ZC3H12A, FURIN, GK, PIK3R5, RNF19B, TNFAIP2, PRKCD, ELL, RIPK1, TICAM1, ADORA2A, PTGS2, UNC93B1, FCGRT, TLN1, MMP14
